Structure: vagus ganglion (part 2 of 2)
Species: Mus musculus
Database: Alliance of Genome Resources curated wild-type expression
Identifier: EMAPA:16798
Parent terms: is a cranial ganglion
Child terms with annotated genes: inferior vagus ganglion (63); superior vagus ganglion (29)
Aspect: anatomical structure

Genes expressed here, continued:
- Stmn3: (TS23, RNA in situ) PMID:21267068
- Sestd1: (TS23, RNA in situ) PMID:21267068
- Amigo1: (TS17, RNA in situ) PMID:18848646
- Dusp26: (TS23, RNA in situ) PMID:21267068
- Gdap1l1: (TS23, RNA in situ) PMID:21267068
- Idnk: (TS23, RNA in situ) PMID:21267068
- Wscd1: (TS23, RNA in situ) PMID:21267068
- Nav1: (TS23, RNA in situ) PMID:21267068
- Rpgr: (TS23, RNA in situ) PMID:21267068
- Yaf2: (TS23, RNA in situ) PMID:21267068
- Tafa5: (TS23, RNA in situ) PMID:21267068
- Acat3: (TS23, RNA in situ) PMID:21267068
- Gng2: (TS23, RNA in situ) PMID:21267068
- Atp6v1f: (TS23, RNA in situ) PMID:21267068
- Cyp4x1: (TS23, RNA in situ) PMID:21267068
- Ephb3: (TS23, RNA in situ) PMID:21267068
- Smdt1: (TS23, RNA in situ) PMID:21267068
- Wdr37: (TS23, RNA in situ) PMID:21267068
- C9orf72: (TS23, RNA in situ) PMID:21267068
- Bnip5: (TS23, RNA in situ) PMID:21267068
- Rundc3a: (TS23, RNA in situ) PMID:21267068
- Avl9: (TS23, RNA in situ) PMID:21267068
- Acvr2b: (TS23, RNA in situ) PMID:21267068
- Retreg1: (TS23, RNA in situ) PMID:21267068
- Tmem184c (transmembrane protein 184C): (TS23, RNA in situ) PMID:21267068
- Map1b: (TS23, RNA in situ) PMID:21267068
- Prep (prolyl endopeptidase): (TS23, RNA in situ) PMID:21267068
- Inpp4a: (TS23, RNA in situ) PMID:21267068
- Lmbrd2: (TS23, RNA in situ) PMID:21267068
- Parp8: (TS23, RNA in situ) PMID:21267068
- Acot7: (TS23, RNA in situ) PMID:21267068
- BC061237: (TS23, RNA in situ) PMID:21267068
- Pex5: (TS23, RNA in situ) PMID:21267068
- Ttbk1 (tau tubulin kinase 1): (TS23, RNA in situ) PMID:21267068
- Frmpd2: (TS23, RNA in situ) PMID:21267068
- Lrp11: (TS23, RNA in situ) PMID:21267068
- Hsp90aa1 (heat shock protein 90, alpha (cytosolic), class A member 1): (TS23, RNA in situ) PMID:21267068
- Sgtb (small glutamine-rich tetratricopeptide repeat (TPR)-containing, beta): (TS23, RNA in situ) PMID:21267068
- Ckmt1: (TS23, RNA in situ) PMID:21267068
- Taco1: (TS23, RNA in situ) PMID:21267068
- Samd14: (TS23, RNA in situ) PMID:21267068
- Tspan17: (TS23, RNA in situ) PMID:21267068
- Trp53bp1: (TS23, RNA in situ) PMID:21267068
- Etos1: (TS23, RNA in situ) PMID:21267068
- Ackr1: (TS23, RNA in situ) PMID:21267068
- Rnf38: (TS23, RNA in situ) PMID:21267068
- Elavl2: (TS23, RNA in situ) PMID:21267068
- Asns: (TS23, RNA in situ) PMID:21267068
- Sall3: (TS16, RNA in situ) PMID:11231076
- Psma1: (TS23, RNA in situ) PMID:21267068
- Ctif: (TS23, RNA in situ) PMID:21267068
- Spock1: (TS23, RNA in situ) PMID:21267068
- Syngr3: (TS23, RNA in situ) PMID:21267068
- Ccdc28b: (TS23, RNA in situ) PMID:21267068
- Snap29 (synaptosomal-associated protein 29): (TS23, RNA in situ) PMID:21267068
- Mrpl20 (mitochondrial ribosomal protein L20): (TS23, RNA in situ) PMID:21267068
- Anxa9: (TS23, RNA in situ) PMID:21267068
- Syn2: (TS23, RNA in situ) PMID:21267068
- Fnbp1l: (TS23, RNA in situ) PMID:21267068
- Mapk8: (TS23, RNA in situ) PMID:21267068
- Trak1: (TS23, RNA in situ) PMID:21267068
- Malt1: (TS23, RNA in situ) PMID:21267068
- Cacnb3: (TS23, RNA in situ) PMID:21267068
- Gprasp2: (TS23, RNA in situ) PMID:21267068
- Nipsnap1: (TS23, RNA in situ) PMID:21267068
- Prrc2b (proline-rich coiled-coil 2B): (TS23, RNA in situ) PMID:21267068
- Melk: (TS23, RNA in situ) PMID:21267068
- Pi16: (TS23, RNA in situ) PMID:21267068
- Klhdc2: (TS23, RNA in situ) PMID:21267068
- Lcor: (TS23, RNA in situ) PMID:21267068
- Dync1i1 (dynein cytoplasmic 1 intermediate chain 1): (TS23, RNA in situ) PMID:21267068
- Gm16434 (predicted gene 16434): (TS23, RNA in situ) PMID:21267068
- Trpc1: (TS28, RT-PCR) PMID:17480026; (TS26, RT-PCR) PMID:17480026; 3 more
- Wnt5b: (TS23, RNA in situ) PMID:21267068
- Ptprs (protein tyrosine phosphatase receptor type S): (TS23, RNA in situ) PMID:21267068
- Atp6v1b1: (TS23, RNA in situ) PMID:21267068
- Pdpk1: (TS23, RNA in situ) PMID:21267068; (TS21, RNA in situ) PMID:12711546
- Cd59a: (TS23, RNA in situ) PMID:21267068
- Nr2c2: (TS23, RNA in situ) PMID:9694834
- Lingo1: (TS17, RNA in situ) PMID:18848646
- A330009N23Rik: (TS23, RNA in situ) PMID:21267068
- Slitrk3: (TS23, RNA in situ) PMID:21267068
- Shc4: (TS22, immunohistochemistry) PMID:21117147
- P2rx2 (purinergic receptor P2X, ligand-gated ion channel, 2): (TS23, RNA in situ) PMID:21267068
- Atp6v1d: (TS23, RNA in situ) PMID:21267068
- Sh3bgrl3: (TS23, RNA in situ) PMID:21267068
- Parvb: (TS23, RNA in situ) PMID:21267068
- Itfg1: (TS23, RNA in situ) PMID:21267068
- Hgs: (TS23, RNA in situ) PMID:21267068
- Myf6: (TS23, RNA in situ) PMID:21267068
- Slc2a12: (TS23, RNA in situ) PMID:21267068
- Mmd: (TS23, RNA in situ) PMID:21267068
- Tlx2: (TS17, RNA in situ) PMID:9176491; (TS16, RNA in situ) PMID:7747804
- Bsn: (TS23, RNA in situ) PMID:21267068
- Slc22a13 (solute carrier family 22 (organic cation transporter), member 13): (TS23, RNA in situ) PMID:21267068
- Nfrkb: (TS23, RNA in situ) PMID:21267068
- Epha5: (TS18, knock-in reporter) PMID:19326470; (TS23, RNA in situ) PMID:21267068; 1 more
- Smad4: (TS23, RNA in situ) PMID:21267068
- Uchl1: (TS21, immunohistochemistry) PMID:12074562; (TS23, RNA in situ) PMID:21267068
- Bhlhb9: (TS23, RNA in situ) PMID:21267068
- Cacna1a: (TS23, RNA in situ) PMID:21267068
- Entpd2: (TS23, RNA in situ) PMID:21267068
- Gm6676: (TS23, RNA in situ) PMID:21267068
- Reep1: (TS23, RNA in situ) PMID:21267068
- Ppm1a: (TS23, RNA in situ) PMID:21267068
- Nkx2-2: (TS23, RNA in situ) PMID:21267068
- 5830411J07Rik (RIKEN cDNA 5830411J07 gene): (TS23, RNA in situ) PMID:21267068
- Pde10a: (TS23, RNA in situ) PMID:21267068
- Neurl3: (TS23, RNA in situ) PMID:21267068
- Ccer1: (TS23, RNA in situ) PMID:21267068
- Fbxl22: (TS23, RNA in situ) PMID:21267068
- Gdpd1: (TS23, RNA in situ) PMID:21267068
- Cspp1 (centrosome and spindle pole associated protein 1): (TS23, RNA in situ) PMID:21267068
- Gigyf1: (TS23, RNA in situ) PMID:21267068
- Galnt9: (TS23, RNA in situ) PMID:21267068
- Unc5b: (TS23, RNA in situ) PMID:21267068
- Avil: (TS22, RNA in situ) PMID:18160648; (TS27, RNA in situ) PMID:18160648
- C130070B15Rik: (TS23, RNA in situ) PMID:21267068
- Gpc2: (TS23, RNA in situ) PMID:21267068
- Lrsam1: (TS23, RNA in situ) PMID:21267068
- Mospd1: (TS23, RNA in situ) PMID:21267068
- Hsbp1: (TS23, RNA in situ) PMID:21267068
- Lrrn2: (TS23, RNA in situ) PMID:21267068; (TS17, RNA in situ) PMID:18848646
- Klhl7 (kelch-like 7): (TS23, RNA in situ) PMID:21267068
- Wdr11: (TS23, RNA in situ) PMID:21267068
- Slc67a1: (TS23, RNA in situ) PMID:21267068
- Pdxp: (TS23, RNA in situ) PMID:21267068
- Lhfpl5: (TS27, knock-in reporter) PMID:17876667
- Uqcc1: (TS22, RNA in situ) PMID:11118897
- Ttyh1: (TS23, RNA in situ) PMID:21267068
- Nfasc: (TS23, RNA in situ) PMID:21267068
- Tmub2: (TS23, RNA in situ) PMID:21267068
- Med25: (TS23, RNA in situ) PMID:21267068
- Tpgs2: (TS23, RNA in situ) PMID:21267068
- Fam89a: (TS23, RNA in situ) PMID:21267068
- Psip1: (TS23, RNA in situ) PMID:21267068
- Dusp1: (TS23, RNA in situ) PMID:21267068
- Tmem63b: (TS23, RNA in situ) PMID:21267068
- Srebf1: (TS23, RNA in situ) PMID:21267068
- Orc5 (origin recognition complex, subunit 5): (TS23, RNA in situ) PMID:21267068
- B4galt6: (TS23, RNA in situ) PMID:21267068
- Ap3b2 (adaptor-related protein complex 3, beta 2 subunit): (TS23, RNA in situ) PMID:21267068
- Mad2l2: (TS23, RNA in situ) PMID:21267068
- Atp1b1: (TS23, RNA in situ) PMID:21267068
- Usp20: (TS23, RNA in situ) PMID:21267068
- B3galnt1: (TS23, RNA in situ) PMID:21267068
- Ctxn1: (TS23, RNA in situ) PMID:21267068
- Sms: (TS23, RNA in situ) PMID:21267068
- Acot9: (TS23, RNA in situ) PMID:21267068
- Arhgap39: (TS23, RNA in situ) PMID:21267068
- Runx1: (TS20, RNA in situ) PMID:7647375; (TS21, RNA in situ) PMID:7647375
- Cflar: (TS23, RNA in situ) PMID:21267068
- Kbtbd4: (TS23, RNA in situ) PMID:21267068
- Synpo: (TS21, RNA in situ) PMID:16139508
- Stambpl1: (TS23, RNA in situ) PMID:21267068
- Chgb: (TS23, RNA in situ) PMID:21267068
- Sox10: (TS17, RNA in situ) PMID:9560246; (TS17, RNA in situ) PMID:17473173; 2 more
- Cacna1d: (TS23, RNA in situ) PMID:21267068
- Slc13a2: (TS23, RNA in situ) PMID:21267068
- Dhcr24: (TS23, RNA in situ) PMID:21267068
- Taf3: (TS23, RNA in situ) PMID:21267068
- Acox1: (TS23, RNA in situ) PMID:21267068
- Ifrd1: (TS23, RNA in situ) PMID:21267068
- Armcx1: (TS23, RNA in situ) PMID:21267068
- Scg5: (TS23, RNA in situ) PMID:21267068
- Gtf2h5 (general transcription factor IIH, polypeptide 5): (TS23, RNA in situ) PMID:21267068
- Echdc2: (TS23, RNA in situ) PMID:21267068
- Os9: (TS23, RNA in situ) PMID:21267068
- Pxt1: (TS23, RNA in situ) PMID:21267068
- Rab6a: (TS23, RNA in situ) PMID:21267068
- Tmem50b: (TS23, RNA in situ) PMID:21267068
- Arl8a: (TS23, RNA in situ) PMID:21267068
- Iars1: (TS23, RNA in situ) PMID:21267068
- Clcn2: (TS23, RNA in situ) PMID:21267068
- Rab31: (TS23, RNA in situ) PMID:21267068
- Gm3099: (TS23, RNA in situ) PMID:21267068
- Hmgcr: (TS23, RNA in situ) PMID:21267068
- Tmem14c: (TS23, RNA in situ) PMID:21267068
- Pcyt1b: (TS23, RNA in situ) PMID:21267068
- Rgs4: (TS16, RNA in situ) PMID:14627646; (TS23, RNA in situ) PMID:21267068
- Ppp1r1a: (TS23, RNA in situ) PMID:21267068
- Phox2a: (TS21, RNA in situ) PMID:7910552; (TS17, RNA in situ) PMID:8922421; 4 more
- Tcf25: (TS23, RNA in situ) PMID:21267068
- Gdap2: (TS23, RNA in situ) PMID:21267068
- Ppm1l (protein phosphatase 1 (formerly 2C)-like): (TS23, RNA in situ) PMID:21267068
- Smim14 (small integral membrane protein 14): (TS23, RNA in situ) PMID:21267068
- Zfp870: (TS23, RNA in situ) PMID:21267068
- Tspan7: (TS23, RNA in situ) PMID:21267068
- Kbtbd11: (TS23, RNA in situ) PMID:21267068
- Trappc3: (TS23, RNA in situ) PMID:21267068
- Coro2a: (TS23, RNA in situ) PMID:21267068
- Lypd1: (TS17, RNA in situ) PMID:16236524; (TS20, RNA in situ) PMID:16236524; 1 more
- Mir138-1 (microRNA 138-1): (TS23, RNA in situ) PMID:21267068
- Zeb1: (TS17, knock-in reporter) PMID:16598713; (TS19, knock-in reporter) PMID:16598713
- Fam181b: (TS22, RNA in situ) PMID:26407640
- Syt5: (TS23, RNA in situ) PMID:21267068
- Esyt1: (TS23, RNA in situ) PMID:21267068
- Tmsb4x: (TS20, RNA in situ) PMID:7739809
- Cfap90: (TS23, RNA in situ) PMID:21267068
- Mir665: (TS23, RNA in situ) PMID:21267068
- Zfp14: (TS23, RNA in situ) PMID:21267068
- Ncald: (TS23, RNA in situ) PMID:21267068
- Synpr: (TS23, RNA in situ) PMID:21267068
- Lrig2: (TS17, RNA in situ) PMID:18848646
- Gpr173 (G-protein coupled receptor 173): (TS23, RNA in situ) PMID:21267068
- Serinc1: (TS23, RNA in situ) PMID:21267068
- Cmpk2: (TS23, RNA in situ) PMID:21267068
- Mien1: (TS23, RNA in situ) PMID:21267068
- Pgrmc1: (TS23, RNA in situ) PMID:21267068
- Pnma2: (TS23, RNA in situ) PMID:21267068
- Serpine2: (TS23, RNA in situ) PMID:21267068
- Ufsp1: (TS23, RNA in situ) PMID:21267068
- Tubb3: (TS16, immunohistochemistry) PMID:9539122; (TS21, immunohistochemistry) PMID:12074562; 3 more
- Mindy3: (TS23, RNA in situ) PMID:21267068
- Bbln: (TS23, RNA in situ) PMID:21267068
- Syn1: (TS23, RNA in situ) PMID:21267068
- Map2k4: (TS23, RNA in situ) PMID:21267068
- Ache: (TS23, RNA in situ) PMID:21267068
- Chrna5: (TS23, RNA in situ) PMID:21267068
- Dmtn: (TS23, RNA in situ) PMID:21267068
- Snhg11: (TS23, RNA in situ) PMID:21267068
- Dst: (TS22, RNA in situ) PMID:9581287
- Kyat1: (TS23, RNA in situ) PMID:21267068
- Tm7sf2 (transmembrane 7 superfamily member 2): (TS23, RNA in situ) PMID:21267068
- Abcc5: (TS23, RNA in situ) PMID:21267068
- Dync1i2: (TS23, RNA in situ) PMID:21267068
- Tubb6: (TS23, RNA in situ) PMID:21267068
- Plekha1 (pleckstrin homology domain containing A1): (TS23, RNA in situ) PMID:21267068
- Slc16a7 (solute carrier family 16 (monocarboxylic acid transporters), member 7): (TS23, RNA in situ) PMID:21267068
- Hars1: (TS23, RNA in situ) PMID:21267068
- Actr1a (ARP1 actin-related protein 1A, centractin alpha): (TS23, RNA in situ) PMID:21267068
- Rhoh: (TS23, RNA in situ) PMID:21267068
- Fsd1: (TS23, RNA in situ) PMID:21267068
- Pacsin1: (TS23, RNA in situ) PMID:21267068
- Ccser2: (TS23, RNA in situ) PMID:21267068
- Mbp: (TS23, RNA in situ) PMID:21267068
- Echdc1 (enoyl Coenzyme A hydratase domain containing 1): (TS23, RNA in situ) PMID:21267068
- Prxl2a (peroxiredoxin like 2A): (TS23, RNA in situ) PMID:21267068
- Barx2: (TS23, RNA in situ) PMID:21267068
- Mmd2: (TS23, RNA in situ) PMID:21267068
- Atg12: (TS23, RNA in situ) PMID:21267068
- Ppp2r5b: (TS23, RNA in situ) PMID:21267068
- Trpm2: (TS28, RT-PCR) PMID:19850157; (TS27, RT-PCR) PMID:19850157
- Kcnb2: (TS23, RNA in situ) PMID:21267068
- Herc1: (TS23, RNA in situ) PMID:21267068
- Mapk7: (TS23, RNA in situ) PMID:21267068
- Fbxo21: (TS23, RNA in situ) PMID:21267068
- Tmx2: (TS23, RNA in situ) PMID:21267068
- Slc35b4: (TS23, RNA in situ) PMID:21267068
- Hecw1: (TS23, RNA in situ) PMID:21267068
- 4930503B20Rik: (TS23, RNA in situ) PMID:21267068
- Trappc14: (TS23, RNA in situ) PMID:21267068
- Jph4: (TS23, RNA in situ) PMID:21267068
- Nrsn1: (TS23, RNA in situ) PMID:21267068
- Arfgef3: (TS23, RNA in situ) PMID:21267068
- Rabac1: (TS23, RNA in situ) PMID:21267068
- Ankrd13c (ankyrin repeat domain 13c): (TS23, RNA in situ) PMID:21267068
- Zc4h2: (TS23, RNA in situ) PMID:21267068
- Atp6v0c (ATPase, H+ transporting, lysosomal V0 subunit C): (TS23, RNA in situ) PMID:21267068
- Agap1: (TS23, RNA in situ) PMID:21267068
- Akap11: (TS23, RNA in situ) PMID:21267068
- Eya2 (EYA transcriptional coactivator and phosphatase 2): (TS17, knock-in reporter) PMID:33715274; (TS20, knock-in reporter) PMID:33715274
- Slc6a15: (TS23, RNA in situ) PMID:21267068
- Lrfn3: (TS17, RNA in situ) PMID:18848646
- Nf1: (TS23, RNA in situ) PMID:21267068
- Plekha5: (TS23, RNA in situ) PMID:21267068
- Sars1: (TS23, RNA in situ) PMID:21267068
- Cycs: (TS23, RNA in situ) PMID:21267068
- Psma3: (TS23, RNA in situ) PMID:21267068
- Fzd3: (TS19, RNA in situ) PMID:18364260
- Zfp462: (TS19, RNA in situ) PMID:17207666
- Atp1a2: (TS23, RNA in situ) PMID:21267068
- Nmnat2: (TS23, RNA in situ) PMID:21267068
- Src (src proto-oncogene, non-receptor tyrosine kinase): (TS20, immunohistochemistry)
- Ccl2: (TS23, RNA in situ) PMID:21267068
- Ap3m2: (TS23, RNA in situ) PMID:21267068
- Adar (adenosine deaminase, RNA-specific): (TS23, RNA in situ) PMID:21267068
- Abcb9: (TS23, RNA in situ) PMID:21267068
- Cdc7 (cell division cycle 7): (TS23, RNA in situ) PMID:21267068
- Zfyve27: (TS23, RNA in situ) PMID:21267068
- Celf4 (CUGBP, Elav-like family member 4): (TS23, RNA in situ) PMID:21267068
- Prune2: (TS23, RNA in situ) PMID:21267068
- Ccpg1: (TS23, RNA in situ) PMID:21267068
- Dlgap4: (TS23, RNA in situ) PMID:21267068
- Atp6v1e1: (TS23, RNA in situ) PMID:21267068
- Panx1: (TS23, RNA in situ) PMID:21267068
- Zfp664: (TS23, RNA in situ) PMID:21267068
- Fv1: (TS23, RNA in situ) PMID:21267068
- Arrb1: (TS23, RNA in situ) PMID:21267068
- Ablim3: (TS23, RNA in situ) PMID:21267068
- Immt: (TS23, RNA in situ) PMID:21267068
- Pcdh11x: (TS23, RNA in situ) PMID:21267068
- Zfat: (TS23, RNA in situ) PMID:21267068
- Septin3: (TS23, RNA in situ) PMID:21267068
- Epdr1: (TS23, RNA in situ) PMID:21267068
- Ndfip2: (TS23, RNA in situ) PMID:21267068
- Ces2g: (TS23, RNA in situ) PMID:21267068
- Gnb3: (TS23, RNA in situ) PMID:21267068
- Vps9d1: (TS23, RNA in situ) PMID:21267068
- Neurog2: (TS16, RNA in situ) PMID:9539123
- Gria4: (TS23, RNA in situ) PMID:21267068
- Trpc5: (TS22, RT-PCR) PMID:17480026; (TS27, RT-PCR) PMID:17480026; 3 more
- Zfp763: (TS23, RNA in situ) PMID:21267068
- Pirt: (TS21, RNA in situ) PMID:16139508; (TS23, RNA in situ) PMID:21267068
- Aak1: (TS23, RNA in situ) PMID:21267068
- Lmod3: (TS23, RNA in situ) PMID:21267068
- Zfr: (TS23, RNA in situ) PMID:21267068
- Cd200r2: (TS23, RNA in situ) PMID:21267068
- Pafah1b1: (TS23, RNA in situ) PMID:21267068
- 9330159F19Rik: (TS23, RNA in situ) PMID:21267068
- Oprm1: (TS19, RNA in situ) PMID:9502813
- Arpc5l: (TS23, RNA in situ) PMID:21267068
- Cep83: (TS23, RNA in situ) PMID:21267068
- Ywhah: (TS23, RNA in situ) PMID:21267068
- Rgs11 (regulator of G-protein signaling 11): (TS23, RNA in situ) PMID:21267068
- Arg1: (TS25, RNA in situ) PMID:12049781
- Rtn1: (TS23, RNA in situ) PMID:21267068
- Neurod1: (TS19, RNA in situ) PMID:7754368; (TS23, RNA in situ) PMID:21267068; 2 more
- Fgd4: (TS23, RNA in situ) PMID:21267068
- Pou6f1: (TS23, RNA in situ) PMID:21267068
- Wasf1: (TS23, RNA in situ) PMID:21267068
- Klhl24: (TS23, RNA in situ) PMID:21267068
- L1cam: (TS23, RNA in situ) PMID:21267068
- Hdgfl1: (TS23, RNA in situ) PMID:21267068
- Map1lc3a: (TS23, RNA in situ) PMID:21267068
- Stx12 (syntaxin 12): (TS23, RNA in situ) PMID:21267068
- Ndfip1: (TS23, RNA in situ) PMID:21267068
- Hspa2: (TS23, RNA in situ) PMID:21267068
- Cdk5: (TS22, RNA in situ) PMID:9547506
- Gdpd5: (TS23, RNA in situ) PMID:21267068
- Plekha4: (TS23, RNA in situ) PMID:21267068
- Bcap29: (TS23, RNA in situ) PMID:21267068
- Tulp4: (TS23, RNA in situ) PMID:21267068
- Lad1: (TS23, RNA in situ) PMID:21267068
- Trpm6: (TS28, RT-PCR) PMID:19850157; (TS27, RT-PCR) PMID:19850157
- Mup5: (TS23, RNA in situ) PMID:21267068
- Nedd4l: (TS23, RNA in situ) PMID:21267068
- Cdkn2d: (TS23, RNA in situ) PMID:21267068
- Rtn4: (TS23, RNA in situ) PMID:21267068
- Myo5a: (TS23, RNA in situ) PMID:21267068
- Spred2: (TS19, knock-in reporter) PMID:20882678
- Kctd20 (potassium channel tetramerisation domain containing 20): (TS23, RNA in situ) PMID:21267068
- Dnajc6: (TS23, RNA in situ) PMID:21267068
- Slc25a46: (TS23, RNA in situ) PMID:21267068
- Saraf: (TS23, RNA in situ) PMID:21267068
- Coro7: (TS23, RNA in situ) PMID:21267068
- Sos1: (TS23, RNA in situ) PMID:21267068
- Stmn1 (stathmin 1): (TS23, RNA in situ) PMID:21267068
- Pdcd2: (TS23, RNA in situ) PMID:21267068
- Eepd1: (TS21, RNA in situ) PMID:16139508
- Id2: (TS17, RNA in situ) PMID:8989524
- Kcnj14: (TS23, RNA in situ) PMID:21267068
- Acaa1b (acetyl-Coenzyme A acyltransferase 1B): (TS23, RNA in situ) PMID:21267068
- Ifngr2: (TS23, RNA in situ) PMID:21267068
- Snurf: (TS23, RNA in situ) PMID:21267068
- Ctcfl: (TS23, RNA in situ) PMID:21267068
- Fam184b: (TS23, RNA in situ) PMID:21267068
- Acvr1b: (TS23, RNA in situ) PMID:21267068; (TS20, RNA in situ) PMID:7577669
- Abca3: (TS23, RNA in situ) PMID:21267068
- Pacs1: (TS23, RNA in situ) PMID:21267068
- Brd2: (TS23, RNA in situ) PMID:21267068
- Ttc39c: (TS23, RNA in situ) PMID:21267068
- Cntn2: (TS22, immunohistochemistry) PMID:8089271; (TS23, RNA in situ) PMID:21267068
- Cntn1: (TS23, RNA in situ) PMID:21267068
- Washc5: (TS23, RNA in situ) PMID:21267068
- Sec11a: (TS23, RNA in situ) PMID:21267068
- Rusc1: (TS23, RNA in situ) PMID:21267068
- Pigo: (TS23, RNA in situ) PMID:21267068
- Cdh13: (TS23, RNA in situ) PMID:21267068
- Stk25: (TS23, RNA in situ) PMID:21267068
- Ccdc66: (TS23, RNA in situ) PMID:21267068
- Exoc6: (TS23, RNA in situ) PMID:21267068
- Sybu (syntabulin (syntaxin-interacting)): (TS23, RNA in situ) PMID:21267068
- Gapvd1: (TS23, RNA in situ) PMID:21267068
- Tspan32: (TS23, RNA in situ) PMID:21267068
- Tln2: (TS23, RNA in situ) PMID:21267068
- Apc2: (TS23, RNA in situ) PMID:21267068
- Slc27a1: (TS23, RNA in situ) PMID:21267068
- Tuba3b: (TS23, RNA in situ) PMID:21267068
- Hmx1: (TS22, RNA in situ) PMID:9628823
- Thsd7a: (TS23, RNA in situ) PMID:21267068
- Ppfia3: (TS23, RNA in situ) PMID:21267068
- Lrfn1 (leucine rich repeat and fibronectin type III domain containing 1): (TS17, RNA in situ) PMID:18848646
- Ndufa9: (TS23, RNA in situ) PMID:21267068
- Nyap1: (TS23, RNA in situ) PMID:21267068
- Clcn3: (TS20, RNA in situ) PMID:7665160
- Tas2r143 (taste receptor, type 2, member 143): (TS23, RNA in situ) PMID:21267068
- Ric8a: (TS23, RNA in situ) PMID:21267068; (TS20, knock-in reporter) PMID:12971991; 2 more
- Lysmd4: (TS23, RNA in situ) PMID:21267068
- Slitrk1: (TS23, RNA in situ) PMID:21267068
- Mtmr9: (TS23, RNA in situ) PMID:21267068
- Taok1: (TS23, RNA in situ) PMID:21267068
- Slc22a12: (TS23, RNA in situ) PMID:21267068
- Gba2: (TS23, RNA in situ) PMID:21267068
- Mllt11: (TS17, RNA in situ) PMID:24839873
- Rtl8b: (TS23, RNA in situ) PMID:21267068
- Vat1l: (TS23, RNA in situ) PMID:21267068
- Sptan1: (TS23, RNA in situ) PMID:21267068
- Acaa1a: (TS23, RNA in situ) PMID:21267068
- Ndufa1: (TS23, RNA in situ) PMID:21267068
- Garnl3: (TS23, RNA in situ) PMID:21267068
- Klhl20: (TS23, RNA in situ) PMID:21267068
- Scg3: (TS23, RNA in situ) PMID:21267068
- Spry4: (TS23, RNA in situ) PMID:21267068
- Lrrn1: (TS17, RNA in situ) PMID:18848646
- Clcn7: (TS23, RNA in situ) PMID:21267068
- Lifr: (TS23, RNA in situ) PMID:21267068
- Olfm1: (TS16, RNA in situ) PMID:12385760; (TS23, RNA in situ) PMID:21267068
- Got1: (TS23, RNA in situ) PMID:21267068
- Tex2: (TS23, RNA in situ) PMID:21267068
- Gm2824: (TS23, RNA in situ) PMID:21267068
- Ldlrad3: (TS23, RNA in situ) PMID:21267068
- Prkce: (TS23, RNA in situ) PMID:21267068
- Patz1: (TS23, RNA in situ) PMID:21267068
- Fdft1: (TS23, RNA in situ) PMID:21267068
- Atp8a2 (ATPase, aminophospholipid transporter-like, class I, type 8A, member 2): (TS23, RNA in situ) PMID:21267068
- Six4: (TS17, immunohistochemistry) PMID:9551859
- Gnao1: (TS23, RNA in situ) PMID:21267068
- Smarca4: (TS23, RNA in situ) PMID:21267068
- Plxna3: (TS23, RNA in situ) PMID:21267068
- Pcdha7: (TS23, RNA in situ) PMID:21267068
- Mmgt1: (TS23, RNA in situ) PMID:21267068
- Moap1: (TS23, RNA in situ) PMID:21267068
- Mettl25: (TS23, RNA in situ) PMID:21267068
- Wipi2: (TS23, RNA in situ) PMID:21267068
- Uqcrc1: (TS23, RNA in situ) PMID:21267068
- Gabrb3: (TS23, RNA in situ) PMID:21267068
- Kif3c: (TS23, RNA in situ) PMID:21267068
- Slc9a9 (solute carrier family 9 (sodium/hydrogen exchanger), member 9): (TS20, RNA in situ) PMID:14569117
- St18: (TS20, RNA in situ) PMID:24214099
- Pak1: (TS23, RNA in situ) PMID:21267068
- Atp13a2: (TS23, RNA in situ) PMID:21267068
- Pfkm: (TS23, RNA in situ) PMID:21267068
- Adipor2: (TS23, RNA in situ) PMID:21267068
- Amer2: (TS23, RNA in situ) PMID:21267068
- Dach1: (TS17, RNA in situ) PMID:9651501; (TS19, RNA in situ) PMID:9651501; 1 more
- D630045J12Rik: (TS23, RNA in situ) PMID:21267068
- Akirin1: (TS23, RNA in situ) PMID:21267068
- Clip2: (TS23, RNA in situ) PMID:21267068
- Pdzd4: (TS23, RNA in situ) PMID:21267068
- Atp6v1c1: (TS23, RNA in situ) PMID:21267068
- Spred3: (TS23, RNA in situ) PMID:21267068
- Lrrc24: (TS17, RNA in situ) PMID:18848646
- Cacng4: (TS23, RNA in situ) PMID:21267068
- Rala (Ras like proto-oncogene A): (TS23, RNA in situ) PMID:21267068
- Rere: (TS23, RNA in situ) PMID:21267068
- Osbpl6: (TS23, RNA in situ) PMID:21267068
- Pcp4: (TS23, RNA in situ) PMID:21267068
- D930028M14Rik (RIKEN cDNA D930028M14 gene): (TS23, RNA in situ) PMID:21267068
- Wasf3: (TS23, RNA in situ) PMID:21267068
- Trappc2: (TS23, RNA in situ) PMID:21267068
- Gpr85 (G protein-coupled receptor 85): (TS23, RNA in situ) PMID:21267068
- Atp5if1: (TS23, RNA in situ) PMID:21267068
- Rnmt: (TS23, RNA in situ) PMID:21267068
- Gadd45a (growth arrest and DNA-damage-inducible 45 alpha): (TS17, RNA in situ) PMID:21843656
- Disp2: (TS23, RNA in situ) PMID:21267068
- BC027582: (TS23, RNA in situ) PMID:21267068
- Cadm1: (TS23, RNA in situ) PMID:21267068
- Phyhipl: (TS23, RNA in situ) PMID:21267068
- Slc38a1: (TS23, RNA in situ) PMID:21267068
- Abtb1: (TS23, RNA in situ) PMID:21267068
- Nsg1: (TS23, RNA in situ) PMID:21267068
- Adam10: (TS23, RNA in situ) PMID:21267068
- Cpne4: (TS23, RNA in situ) PMID:21267068
- Add2: (TS23, RNA in situ) PMID:21267068
- Grik5: (TS23, RNA in situ) PMID:21267068
- C1ql3: (TS23, RNA in situ) PMID:21267068
- Tuba8: (TS23, RNA in situ) PMID:21267068
- Tbc1d7: (TS23, RNA in situ) PMID:21267068
- Slc17a6: (TS23, RNA in situ) PMID:21267068
- Ipo13 (importin 13): (TS23, RNA in situ) PMID:21267068
- Kdm4b: (TS23, RNA in situ) PMID:21267068
- Gstm5: (TS23, RNA in situ) PMID:21267068
- Rab11fip4: (TS23, RNA in situ) PMID:21267068
- Pnisr: (TS23, RNA in situ) PMID:21267068
- Ralgps2: (TS23, RNA in situ) PMID:21267068
- Dmxl2: (TS23, RNA in situ) PMID:21267068
- Coa5: (TS23, RNA in situ) PMID:21267068
- Farsa (phenylalanyl-tRNA synthetase, alpha subunit): (TS23, RNA in situ) PMID:21267068
- Pcmtd1: (TS23, RNA in situ) PMID:21267068
- Gadd45g: (TS17, RNA in situ) PMID:21843656
- Gprin1: (TS20, RNA in situ) PMID:18729205; (TS16, RNA in situ) PMID:18729205; 2 more
- Pcdhb8: (TS23, RNA in situ) PMID:21267068
- Glp1r: (TS23, RNA in situ) PMID:21267068
- Camkk2: (TS23, RNA in situ) PMID:21267068
- Vwa5b2: (TS23, RNA in situ) PMID:21267068
- Klhl18: (TS23, RNA in situ) PMID:21267068
- Zfp750: (TS23, RNA in situ) PMID:21267068
- Pgrmc2 (progesterone receptor membrane component 2): (TS23, RNA in situ) PMID:21267068
- Rps6ka3: (TS21, RNA in situ) PMID:12711546
- Sh3rf2: (TS23, RNA in situ) PMID:21267068
- Myt1: (TS23, RNA in situ) PMID:21267068
- Jak1: (TS23, RNA in situ) PMID:21267068
- Rab21: (TS23, RNA in situ) PMID:21267068
- Lancl1: (TS23, RNA in situ) PMID:21267068
- Samd7: (TS23, RNA in situ) PMID:21267068
- Tmem255b: (TS23, RNA in situ) PMID:21267068
- Bglap3: (TS23, RNA in situ) PMID:21267068
- Fbxo45 (F-box protein 45): (TS23, RNA in situ) PMID:21267068
- Vopp1 (vesicular, overexpressed in cancer, prosurvival protein 1): (TS23, RNA in situ) PMID:21267068
- Dgkh: (TS23, RNA in situ) PMID:21267068
- Gzmn: (TS23, RNA in situ) PMID:21267068
- Nckap1: (TS23, RNA in situ) PMID:21267068
- 4833439L19Rik: (TS23, RNA in situ) PMID:21267068
- Pcsk1n: (TS23, RNA in situ) PMID:21267068
- Nefm: (TS16, immunohistochemistry) PMID:7565496; (TS19, immunohistochemistry) PMID:9441667; 17 more
- Rab30: (TS23, RNA in situ) PMID:21267068
- Rtn3: (TS23, RNA in situ) PMID:21267068
- Zdhhc2: (TS23, RNA in situ) PMID:21267068
- Kcnip1: (TS23, RNA in situ) PMID:21267068
- Srpk2: (TS23, RNA in situ) PMID:21267068
- Myo18a: (TS23, RNA in situ) PMID:21267068
- Atp6v1g2: (TS23, RNA in situ) PMID:21267068
- Serpinb6b: (TS23, RNA in situ) PMID:21267068
- Adam19 (ADAM metallopeptidase domain 19): (TS19, RNA in situ) PMID:9622634
- Blk: (TS20, immunohistochemistry)
- Serpinb6a: (TS23, RNA in situ) PMID:21267068
- B4gat1: (TS23, RNA in situ) PMID:21267068
- Arhgap24: (TS23, RNA in situ) PMID:21267068
- Csn1s2a: (TS23, RNA in situ) PMID:21267068
- Tspan13: (TS23, RNA in situ) PMID:21267068
- Spire2: (TS23, RNA in situ) PMID:21267068
- Smad2: (TS23, RNA in situ) PMID:21267068; (TS17, immunohistochemistry) PMID:12799085
- Trpm8: (TS27, RT-PCR) PMID:19850157; (TS28, RT-PCR) PMID:19850157
- Lmtk3: (TS23, RNA in situ) PMID:21267068
- Tbc1d19: (TS23, RNA in situ) PMID:21267068
- Pcbd1: (TS23, RNA in situ) PMID:21267068
- Zcchc18 (zinc finger, CCHC domain containing 18): (TS23, RNA in situ) PMID:21267068
- Hras: (TS23, RNA in situ) PMID:21267068
- Ppp1r2: (TS23, RNA in situ) PMID:21267068
- Psen1: (TS23, RNA in situ) PMID:21267068
- Ube4a: (TS23, RNA in situ) PMID:21267068
- Ppip5k2: (TS23, RNA in situ) PMID:21267068
- Chst15: (TS23, RNA in situ) PMID:21267068
- Atp8a1 (ATPase phospholipid transporting 8A1): (TS23, RNA in situ) PMID:21267068
- Snap91: (TS23, RNA in situ) PMID:21267068
- Phf14: (TS23, RNA in situ) PMID:21267068
- Trnp1: (TS23, RNA in situ) PMID:21267068
- Fgf1: (TS23, RNA in situ) PMID:21267068
- Ctnna2: (TS23, RNA in situ) PMID:21267068
- Urm1: (TS23, RNA in situ) PMID:21267068
- Amer3: (TS17, RNA in situ) PMID:20503382
- Cdr1os: (TS23, RNA in situ) PMID:21267068
- Trpv2: (TS23, RNA in situ) PMID:21267068
- Mrps27 (mitochondrial ribosomal protein S27): (TS23, RNA in situ) PMID:21267068
- Mkrn3: (TS23, RNA in situ) PMID:21267068
- Mitf: (TS23, RNA in situ) PMID:21267068
- Rimoc1: (TS23, RNA in situ) PMID:21267068
- Map4k4: (TS23, RNA in situ) PMID:21267068
- Mapk8ip2: (TS23, RNA in situ) PMID:21267068
- Dpyd: (TS23, RNA in situ) PMID:21267068

Further genes annotated to more specific terms (37):
- Robo1 (roundabout guidance receptor 1)
- Ntmt1 (N-terminal Xaa-Pro-Lys N-methyltransferase 1)
- Map6 (microtubule-associated protein 6)
- Sema4g (sema domain, immunoglobulin domain (Ig), transmembrane domain (TM) and short cytoplasmic domain, (semaphorin) 4G)
- Rtn4rl1 (reticulon 4 receptor-like 1)
- Slc17a5 (solute carrier family 17 (anion/sugar transporter), member 5)
- Fabp7 (fatty acid binding protein 7, brain)
- St6galnac5 (ST6 (alpha-N-acetyl-neuraminyl-2,3-beta-galactosyl-1,3)-N-acetylgalactosaminide alpha-2,6-sialyltransferase 5)
- Gsk3b (glycogen synthase kinase 3 beta)
- Skor1 (SKI family transcriptional corepressor 1)
- Rtn4r (reticulon 4 receptor)
- Kdm5b (lysine demethylase 5B)
- Npy2r (neuropeptide Y receptor Y2)
- Ppef1 (protein phosphatase with EF hand calcium-binding domain 1)
- Lbx2 (ladybird homeobox 2)
- Alk (anaplastic lymphoma kinase)
- Tmeff2 (transmembrane protein with EGF-like and two follistatin-like domains 2)
- Foxs1 (forkhead box S1)
- Rtn4rl2 (reticulon 4 receptor-like 2)
- Hoxb6 (homeobox B6)
- Map3k12 (mitogen-activated protein kinase kinase kinase 12)
- Arl5a (ADP-ribosylation factor-like 5A)
- Ntn3 (netrin 3)
- Trib2 (tribbles pseudokinase 2)
- Tnfrsf11a (tumor necrosis factor receptor superfamily, member 11a, NFKB activator)
- Ptpra (protein tyrosine phosphatase receptor type A)
- Rxrg (retinoid X receptor gamma)
- Prkcd (protein kinase C, delta)
- Akr1b8 (aldo-keto reductase family 1, member B8)
- Tfap2a (transcription factor AP-2, alpha)
- Ntmt2 (N-terminal Xaa-Pro-Lys N-methyltransferase 2)
- Robo2 (roundabout guidance receptor 2)
- Negr1 (neuronal growth regulator 1)
- Hoxb4 (homeobox B4)
- Tfap2b (transcription factor AP-2 beta)
- Gpsm2 (G-protein signalling modulator 2 (AGS3-like, C. elegans))
- Ptpn23 (protein tyrosine phosphatase, non-receptor type 23)
